Gene set: WS vs TC RNAseq padj<0.001, top 724 genes
Species: Homo sapiens
Database: Enrichr library Enrichr Users Contributed Lists 2020
Set type: gene lists contributed by users
Resource: https://maayanlab.cloud/Enrichr

Genes (698):
DALRD3, AHNAK, LIG4, TAF4B, COMMD3, RNFT2, DNASE1L3, FARP1, IGF2BP3, HDHD3, SNX12, GNB2, LRCH3, FRMD6, ATAD2B, KCNJ11, BTG2, MICOS10-NBL1, CXADR, BAZ1B, CNGA1, FBXW7, MYO1B, ZBTB48, SERPINI1,
CRY2, HNRNPD, ZNF841, MBNL3, ARHGAP18, REEP3, SLC35B2, FRMD8P1, IL16, CYB561D2, CTU2, PRKCA, PRKDC, TMEM127, PAFAH1B1, GSTP1, CFLAR, AAR2, ELOVL1, DYNC1LI1, LAMB1, SDF4, TMEM43, PKP2, LNPK,
EIF4EBP2, GTF2H2, ZNF124, CD59, GFOD1, ARL10, TNRC6B, FLAD1, ARMH1, IGF2BP1, TRAF4, METTL15P1, BCL7B, ARMC6, ATG16L2, BFAR, CLDN15, SYPL1, KCTD15, KHDRBS1, CLIP4, GFOD2, CLTA, PPP1R11, TYMS,
DHTKD1, AZIN1, YAF2, VPS4A, CHST14, FAM219B, UBE2J2, DUSP18, RORA, VOPP1, BNIP3L, ALPK2, EMILIN1, LPP, POLDIP3, KMT2C, TGFBR2, SGMS2, EPS15L1, FAM241A, CLDN23, EDC4, CHST15, CNTF, TEC,
IL12RB2, SCLT1, EGLN1, TP53INP2, RNPS1, ADM, SGTA, ANKZF1, NCOA4, DYNLL1, MFN2, MGAT3, FAM78B, PPA2, ID3, NOL6, IL1RN, VASH2, EPG5, SPRED2, EPC1, FAAP100, PDPK2P, BEX2, SPRED1,
ATG4D, GTF2H2C_2, TASOR2, NOMO1, TAS1R3, ATXN7L3, PHF23, MFSD6, CEP192, ATP2B1, PPP1R26, TBC1D10B, FSBP, PSIP1, RALGAPA2, TCTN3, TMED4, FYN, VAV3, TBL2, MOAP1, SLC35A2, TAF15, UBE2Q1, HK2,
PNO1, SLC17A5, ARID3A, C1R, ZNF335, TSPYL6, YLPM1, PTGER2, RBM4, CLVS1, S100A6, CENPC, PEX3, RNF185, FADS1, ZNF48, ZNF395, EIF3A, CAMSAP3, SEMA3D, CSF1, ERBIN, NPC2, RCOR2, TMEM255B,
SLC52A2, MT2A, IL12RB1, BEX1, RHOU, SFT2D3, AIDA, ELOA, STX12, NUMA1, SAPCD2, CDC42SE1, MAP7D1, POFUT1, PRPF39, SIAH2, JADE2, NOMO2, ORMDL2, PLK3, TAF13, SIRPA, SCYL2, FAM117B, RBPMS,
TFEB, GDI1, FKBP15, LIMK1, ZNF670, KDM3A, RPL7L1, MFSD6L, MAML2, DUS1L, ZDHHC14, ZNF609, STAU1, PGM1, TLE4, POMGNT1, HRAS, TRIM27, VAMP2, FLRT3, YIF1A, SLC25A22, CD200, RPE, VAC14,
NKIRAS2, LAMA3, CTSD, BCL2L1, GZF1, CSRP2, GPR65, ARHGEF38, ABHD11, SYCP2, AUP1, CBX5, HACE1, TRRAP, HGS, PBXIP1, LARP4, PANK2, ZNF598, FAM3A, USP19, PXDC1, NT5DC3, RRP9, CELSR1,
IPMK, USP35, ARHGAP12, CAB39, CBLB, STX1A, ZC3HAV1L, NSUN5P2, ZNF318, TBC1D10A, HSF1, TMEM135, RPEL1, SSH2, PFKP, RFC2, ORAI3, SLC25A28, BCS1L, A2M, DHRS2, DNHD1, ZNF836, MIEF1, FAM89B,
CARM1, KAT5, ANKEF1, MAP3K11, KLHL21, BCAS1, SPNS3, GORASP2, AFF1, SEMA7A, SPRYD3, TMEM222, RHOG, WDR47, DNAJA2, MYO10, SOS2, ZNF652, RNF41, TOB2, CHPF2, MYLIP, ZMIZ1, RAD21, EHD1,
DNAJC1, PIP5K1B, BSDC1, UBE2R2, SLC39A13, SLC52A1, PRPF40B, TTBK2, AK4, STK38L, NBL1, TOMM40L, ST3GAL2, TRAF1, ZBTB11, LAMP2, RAB2B, ALDH1L1, YKT6, ZNF267, FGF8, RNF14, SPPL3, CHD3, BIRC3,
FMNL1, TM2D2, PFKFB3, CRIP1, TBX15, MTR, PEX12, NETO2, DEDD, RUFY3, RAD51B, FYB1, ACTG1, KIF1C, GALNT11, FBXO30, WDR27, DHDDS, MED19, CAMSAP1, SBF2, E2F4, PRKAG1, HNRNPA3, SMAD7,
DOCK2, POLR2D, FCGRT, ABHD17A, P2RY10, SUDS3, ECH1, PIGB, CRTC3, ARRB1, GTPBP6, HMOX1, IFI27, SMG5, ATP6V0E1, OTULINL, METTL15, TMEM91, FOXC1, ZNF878, CERCAM, CD96, CHEK2, DNPEP, EMC10,
BRWD3, GLRX, EAF1, DEXI, SNTA1, UTP3, VMA12, WDR13, EMC7, MOB3C, OTUB1, RIMKLB, SEMA4D, ABCF2-H2BK1, HSPA4L, POFUT4, FCRL1, PSMD3, RHOT2, TOLLIP, TRMT61A, MTG2, RPS6KB2, BCAT1, BRD8,
ESS2, INIP, TFDP2, AMMECR1L, F2RL3, PRKCD, ZC3H7B, DAXX, RIPOR1, STOML1, PFKFB4, JAK2, MON1A, DNAJC30, HARBI1, PPP1R18, ARB2A, ABCF1, ABTB2, TENM3, CTDNEP1, BEX3, KANTR, RTL9, DAPK3,
SLC6A20, NRDE2, MT1X, FAM76A, DENND6A, CYP7B1, PALD1, RERE, CCR9, SPAG6, KRT17, LDLRAD2, SLC75A1, RIMKLA, GPC4, TCF25, DHX34, FXR2, NRCAM, TEX261, HAVCR2, MTBP, CCDC112, EPHB2, CD79A,
LAT2, AK4P3, PIK3R6, KBTBD2, INPP5B, DPH2, CASP3, AMZ1, TOX4, NAB1, DNMT1, SAPCD1, NSG1, MIIP, GGACT, SAMTOR, CPED1, C5, BYSL, LOXL3, MTA2, BAG1, HACD1, NRAS, CD40,
NOL9, DPY19L1, TSPYL1, PCBP2, CD80, GPCPD1, FEZ2, TRIM66, ATM, CYB561, RNF126, G6PC3, HCFC2, PDK3, MTMR12, ZSCAN20, FCRL2, TNFAIP3, ASB6, NADK, LCA5, BNIP3, POLR2A, NLRC3, KLHL18,
DUSP2, ATP6V1A, ARL8A, IPPK, RNH1, NEURL4, SH3BGRL2, ZDHHC12, RNF135, NDE1, IER2, RICTOR, ELOVL7, ST3GAL3, COMMD3-BMI1, SERTAD2, ATP6AP1, RPRD2, KLC2, GPR146, NR2F2, KCNMB2, SCAMP3, SPTA1, ZC3H10,
KIAA1958, IMP4, ZDHHC5, CALHM2, SIPA1L1, ST3GAL1, GPBP1L1, JMJD1C, MPDU1, CACNB4, APLN, SCCPDH, NREP, ZNF362, SENP8, EIF2B4, CLASP1, GSK3A, IMMP2L, GON7, MBD5, LRRC63, RBBP4, CEP70, SPTAN1,
TSPAN5, BUD23, COQ2, ZC3H12A, PPP1R16A, PRELID3A, TUBB4A, CDK13, HGF, ANO7, PLEK, ATP6V1E1, JMJD4, ERMP1, PEX11A, CIDEB, RNF19B, MCTP1, MAP2K5, PPP2CB, NSUN5, CDC42BPA, SPTBN1, CHRNA6, ARID3B,
RBMS3, ZBTB32, TTC21B, PUF60, EIF4H, RIC8A, WDR6, PTPRF, ERMN, PIM3, PDPK1, MANBA, IL18RAP, TBCCD1, CEP57, PTGS1, R3HDM2, RFX3, PAFAH1B2, PTK7, DENND2D, RAB42, TNPO2, NUP210, PLEKHO2,
RGS2, NSD3, ZGRF1, NUDT4, SLC6A6, TNFSF14, PARS2, BMI1, USP13, CTNS, ARHGAP9, MDFIC, PLIN3, GTF2H2C, IFI27L2, DEPP1, GPR132, KCNAB2, NPR1, LRP5, ESRRA, KCNA3, PELI1, SLC36A4, SENP5,
HOMER2, TRIM71, CHAC2, DNAJC16, FUS, GAREM1, GANC, TNFRSF8, STAT5A, CLIP2, ACOXL, TNFAIP1, ELK4, TRAF5, ZNFX1, ZDHHC17, NOMO3, PDRG1, SELENOW, CDK19, TWNK, AEBP1, PPP1R13L, CTBP1, SLC41A3,
ACP2, PLD6, HTR2B, GUCD1, GTF2I, HELZ, IP6K1, CBX6, EME2, RECQL5, TAOK2, VTI1A, GBA2, YRDC, PPFIA4, ME1, INVS, GNPTG, JAZF1, IRAK3, DTL, MYOM1, UBE4A, CHMP6, ABHD17C,
FRMD8, SOCS2, NME4, CARHSP1, ZNF136, ZRANB3, ETV6, SLC25A36, SLC25A13, ITGA10, HSPA1B, AP5Z1, TXLNA, IFI27L1, ABCF2, PHF10, TMEM107, OTUD6B, RGS13, DNAJB13, DIAPH3, MAN1C1, HMBOX1
